# ZM336372

Organism: Homo sapiens
Source: DGIdb

Targets (7):
- BRAF (B-Raf proto-oncogene, serine/threonine kinase): JAX-CKB
- CYP1A2 (cytochrome P450 family 1 subfamily A member 2): DTC
- CYP3A4 (cytochrome P450 family 3 subfamily A member 4): DTC
- EHMT2 (euchromatic histone lysine methyltransferase 2): DTC
- HSD17B10 (hydroxysteroid 17-beta dehydrogenase 10): DTC
- RAF1 (Raf-1 proto-oncogene, serine/threonine kinase): inhibitor; GuideToPharmacology
- TP53 (tumor protein p53): DTC
